Organism: Sus scrofa
Source: Gene Ontology annotations
Aspect: biological process
Evidence codes: IEA electronic annotation

Genes annotated directly (1):
- TBX20 (T-box transcription factor 20): involved in, IEA

GO term: pulmonary vein morphogenesis
The process in which the anatomical structure of the pulmonary venous blood vessels are generated and organized. Pulmonary veins are blood vessels that transport blood from the lungs to the heart.
Identifier: GO:0060577
Parent terms: is a venous blood vessel morphogenesis
